# methylation

Organism: Candida dubliniensis CD36
Source: Gene Ontology annotations
Aspect: biological process
Evidence codes: IEA electronic annotation

The process in which a methyl group is covalently attached to a molecule.

Genes annotated directly: acts upstream of or within, IEA (8):
CD36_33800, SPB1, CD36_83260, CD36_01080, CD36_35230, CD36_62440, CD36_85110, CD36_87310

Further genes annotated to more specific terms (13):
CD36_29480 ABP140 CD36_26940 CD36_20840 CD36_29460 CD36_70150 CD36_34650 CD36_61240 TRM1 CD36_29640 CD36_65420 CD36_19380 CD36_72130

Identifier: GO:0032259
Parent terms: is a metabolic process
Child terms with annotated genes: macromolecule methylation (14)
